# Batf3 (basic leucine zipper transcription factor, ATF-like 3)

Organism: Mus musculus
Source: ChIP-Atlas target genes
Method: ChIP-seq peaks within 1 kb of the transcription start site, averaged over public experiments; at most 1,000 genes are listed

Genes ranked by mean peak score (1000):
Zfp180, Phf11b, Phf11a, Zfp740, Rab43, Spop, Prr5l, Il16, Cep120, Arid3b, Furin, Ppm1m, Clasp1, Art2b, Oasl1, Snx13, Suco, Sgk2, Lrif1, Lat2, Gatm, Tnfsf13b, Pdlim3, Trim35, Snx9,
Wdfy3, Cetn4, Bbs12, Txndc15, Pdcd6ip, P2rx5, Ccr1, Mtbp, Mrpl13, Hivep1, Il12rb1, Zfp91, Lpxn, Klrb1b, Bfsp2, Ptk2, Htr7, Bcl2a1d, Itgax, Tbc1d1, Nr3c1, Il7r, Xrcc5, Susd3, Ifnlr1,
Rfx3, Fhip1b, Cfap126, Aasdh, Slc25a45, Zbtb8a, Myo7a, Or12j3, Gramd2a, Cisd3, Anks1, Ear3, Ear12, Rhebl1, Ubald2, Washc1, Entpd5, Bbof1, Hspa12a, Eno4, Or10aa3, Ppfibp2, Mbnl1, Zfp62, Zfp667,
Wdfy4, Cd274, Ctsc, Rcn2, Tlr12, Pik3r3, Arhgap25, Bcl2a1b, Srrm1, Smim3, Plpp1, Atox1, Icam5, D16Ertd472e, Nlrp1b, Apba1, Lair1, Siah3, Ubald1, Zfand3, Ifi211, Trim12a, Ankrd55, Mapk14, Nqo2,
Rps29, Il2ra, Ctla4, Matcap1, Atp6v0a1, Cnih4, Ptprc, Cass4, Ly96, Naif1, Cnksr3, Vim, Mef2c, Slc35e3, Itpripl1, Inip, Mpp2, Isg20, Itgb1, Cytip, Pomp, Exd1, Chp1, Tmem229b, Shtn1,
Ints13, Fgfr1op2, Aoah, Clec9a, Prkrip1, Pros1, Dnajc13, Cdca4, Bod1l, Brd2, Clec12a, Khk, Zmynd8, Adgre5, Cyrib, Vps26a, Casp2, Rnf38, Ctdsp2, Bcl2a1a, Zswim1, Or2d2b, Fyb1, Zbp1, Tes,
Atp8b4, Etv6, Fnbp1, Tagap, Rabgap1l, Atxn7l1, Ccr9, Ugt1a10, Hint2, Aldh3b1, Bcdin3d, Lamc1, Tmx3, Tmem184c, Ppp1r15b, Asmt, Zfp830, Cct6b, Pgap6, Atp6v0d2, Klrk1, Ccdc180, Kctd12, Mndal, Ifi204,
Pde1b, Syt2, Ifi203, Eef2k, Leng8, Pik3cg, Ppia, Ash1l, Arhgap11a, Mfsd8, Samd4, Tlx1, Vdac2, Cnpy3, Hcls1, Lgals8, Eif3a, Resf1, Psen1, Cd200r1, Asap1, Trappc14, Gosr2, Ldlrad4, Sri,
Ldlr, Pde7b, Flt4, Tars2, Slamf8, Klhdc2, Fut7, Rps3a1, Phf11d, Crppa, Top3a, Smcr8, Rfx5, Abhd18, Wipf1, Gpr132, Zfp658, Ap2m1, Ino80, Fbxo4, Amz2, Cd37, Chek1, Elk3, Ube2v1,
Cd1d1, Vgll4, Fam222b, 1810009A15Rik, Atmin, Gabpb2, Metap1, Arhgap15, Smpd3, Chmp4b, Adck1, Jak2, Itgal, Zfp719, Notch1, Cdkl3, Asxl1, Trmt10c, Rnf180, Fam241a, Hps6, Endod1, Arfgap1, Isy1, Rab32,
Klhl5, Ikzf1, Eya2, Zfp85, Eif4e3, Crem, Dynlt1b, Dipk1a, Gpr31b, Slfn3, Gns, H1f8, Calcrl, Casp8, Slc7a5, Rap1gap2, Art2a, Arhgap30, Tmem156, Ppip5k2, Mysm1, Gin1, Ptch1, Il2rb, Dhx30,
P2ry14, Mbtd1, Qser1, Dnajb12, Zfp119a, Trim67, Tlr6, Phospho2, Niban1, Klhl3, Hscb, Chek2, Cfap210, Tgfb3, Ubox5, Fastkd5, Ell3, Tmem109, Il18rap, Gm6600, Gm17455, Mmp28, Phkb, Itfg1, Zbtb5,
Ap3d1, Abhd16b, Rnf103, Cd82, Galnt6, Ugdh, Clp1, Socs5, Churc1, Tnfrsf1b, Rab3a, Mycn, Plek, Laptm5, Ggps1, Arid4b, Lrrc1, Gatb, Mzf1, Rgs18, Speer1h, Dnah1, Hmbs, Setd1b, Itgb2,
Lcorl, Evl, Elf1, 1700030J22Rik, Tubb6, Leprotl1, Strip1, Riok2, Slc39a13, Rpl27, Emp1, Atosa, Klra2, Dgka, Ptpn4, Nmnat3, Gpnmb, Abtb3, 2610318N02Rik, Iqgap2, Cntrl, Gm5165, Ubl7, Kif23, Fnip1,
Dhrs9, Atp2a2, Zfp263, Parp8, Vav3, Stat3, Tmem184b, Rnase6, Sspn, Rbm27, Stk24, Gm6712, Ccl26, Tespa1, Hfe, Tcte3, Dynlt2a2, Ermardl1, Dynlt2a3, Ermard, Tspan8, Arhgef40, Fgd3, Tmem258, Rngtt,
Fen1, Otud7b, Ifi27l2a, Hemgn, Ermardl2, Rpl13, Gimap7, Klre1, Dkkl1, Zfp882, Tgoln2, Tgoln1, Trappc3l, Napa, Mlkl, Enthd1, Myo9b, Haus8, Tmem79, Smg5, Rab11b, Dhcr7, Dennd2d, Ist1, Dnttip2,
Irag2, Hif1a, Got2, Sfxn3, H2-T23, Xcr1, P4hb, Il21, Btbd19, Zfp609, Cd226, Skap2, Rrad, Zfp944, Zfp758, Dnajc10, Ube2f, P2ry10, Ipo5, Nckap1l, Asah1, Lrrk2, Chil5, Ppp1r15a, Plekha4,
Snai3, Cd7, Marchf1, Man2b1, Lpin2, Serpine1, Or10a4, Smim14, Kmo, Sfi1, Gbp9, Dek, Ubap1, Zfp296, Nt5c2, Spp1, Grhl1, Dyrk1a, Il6, H3f3b, Wdr86, Ric8b, Ctla2b, Zfp959, Slc67a1,
Jak3, Impa2, Ehd1, Nr1d1, Cnot8, Ube2j1, E2f3, Capzb, Ccr8, Zup1, Tox2, Angptl4, Irf2, Insl5, Bcl2l1, Rgcc, Aftph, Txndc5, Tecpr2, Slfn2, Cinp, Rab5b, Dusp2, Dmpk, Zkscan5,
Synj2, Mrpl52, Cd86, Nup214, Plin2, Pcyt1b, Mapkapk2, Ttc39c, Ksr1, Yeats4, Nf1, Gfi1b, Slc39a10, Atg4c, Mak, Tet2, Pou2af1, Ints6, Eri1, Atp6v0e, Zfp97, Sh2d1b1, Kbtbd7, Ifi209, Ccdc134,
Lrig1, Nlrp1a, Nkx3-2, Sox21, Usp39, B4galt4, Cd200r3, Qars1, Odad4, Gm51425, Nfkbia, Dynlt1f, Dynlt1c, Cmas, Sgk3, Runx1, Erp29, Chtop, Camta2, Rin1, Pdpk1, Tnk2, Slc11a1, Med21, Nat2,
Herpud1, Ucp2, S100a3, Prkar2a, Blcap, Tet3, P2ry12, Senp8, Gbp7, Elmo2, Stx11, Ppcdc, H2-T24, Hoxa1, Srsf11, Tspyl3, Nbeal1, Kidins220, 4930579F01Rik, Xrn2, Ankrd54, Zbtb18, Rbks, Cdc42ep4, Babam2,
Kif21b, Irf5, Cysltr1, Cst7, Acox3, Tnfaip8l3, Fam110a, Dnajb6, Ccl6, Tlr11, Bhlhe40, Lilrb4a, Tgif1, Phf13, Haao, Ccdc12, Als2, Spag9, Ppif, Hes3, Spx, Pafah1b3, Gm38396, Cd1d2, Plekho2,
Fmo5, Timd2, Ninj2, Wbp11, Rad51ap1, Or10aa1, Mknk1, Ift57, Ferry3, Scn1b, Tamalin, Rs1, Mcm6, Aox3, Plscr3, Zpbp2, Slc17a8, Pml, Mynn, Tasl2, Chst11, Snx10, Sil1, Sdf2l1, Ppp1r12c,
Efcab14, Hmga1b, Hmga1, Pbdc1, Bcl2l14, Psd4, Daam1, Trib1, Slc14a1, Ccdc63, Cxcl9, Capn15, Cd300lf, Rgs16, Hyi, Herc6, Fcgr4, Rsrp1, Slc22a8, Ulbp1, Susd6, Plcd1, Treml2, Oxnad1, Dusp19,
Dph3, Chpf2, Mettl15, Atf6, Cpq, Wdr81, Spem3, Gimap5, Echdc3, Ccng2, Rbbp7, Gpatch2l, Fundc2, F2rl2, Zfp456, Ago3, Prr12, Pde4b, Hectd2, Marveld1, Lmo2, Ftl1, Tmem26, Pold3, Nfkbie,
H4c14, Tbxas1, Il12b, Ctrc, Cndp2, Spef1l, Faxdc2, Zfand4, Neu1, Slc71a2, Tpm3, Rnf146, Tjp2, Gtpbp2, Apoe, Itga4, Trim24, Stard10, Med4, Tti1, Rprd1b, Ppm1j, Map3k8, Cd33, Tiparp,
Slc20a1, Isca1, Erlin1, AI987944, Trim30c, Pithd1, Maco1, Cnot10, Ehmt1, Ddit3, Actr2, Ypel4, Rab11fip2, Pdia3, Itgb2l, H2-Ob, Gypc, Catsper2, BC005537, Actl6a, Zfp367, Tnfsf14, Nfkbil1, Nfatc2, Atp6v1g2,
Ankfy1, Zfp384, Gyg1, Fxyd5, Denr, Mettl2, Ushbp1, Pon2, Fra10ac1, Babam1, Vps41, Sucnr1, Sh3bp4, Pdcd1, Shpk, Rbm11, Pnpla8, Ctns, Arhgap18, Gigyf2, Tmem18, Mpc2, Mlx, Dcaf6, Shisa5,
Pnp, Pcgf5, Defb20, Clec4a2, Timmdc1, Sh3bgrl3, Rilpl1, Nadk2, Stt3a, Saal1, Arhgap32, Rnf215, Rel, Gbp3, Cpa5, Olr1, Mtmr14, Msantd1, Mplkip, Itgb7, Kdm3a, Kcnk7, Hspa8, Gsto1, Tnfrsf8,
Tmem192, Mrpl24, Il10ra, Hsd17b8, Egr2, Ebag9, Cmtm7, Snrnp35, Rubcnl, Prpf38a, Pcnx3, Orc1, Map3k11, Spata6, Ltb, Ifit1bl1, Fzd7, Ccnt2, Slc5a3, Mrps6, Kctd20, Chmp2a, Wdr82, Tax1bp1, Jun,
Gbp2, Dpysl2, Uqcrq, Dkc1, Ythdf3, Plekhb2, Pgm1, Kmt2a, Ifnar1, Arih2, Acot7, Sos2, Dixdc1, Zswim6, Zbtb32, Or11g1, Ifi208, Gins3, Arhgef3, Upp1, Txnrd1, Pigs, Gpr35, Tnfaip8l2, Lilrb4b,
Itgb8, Tmtc2, Slc6a12, Sec11c, Myo18a, Gbp4, Smim30, Trim69, Larp4, Trappc10, Ifne, Dock2, Nlrp3, Mtrf1, Zfp655, Pou2f1, Masp2, Gpn3, Gimap6, Fam216a, Siglecf, Pdap1, Lag3, Hsh2d, Gvin1,
Gvin2, Fbxo11, Bud31, Nsun6, Cyth1, Cyren, Arl5b, Xbp1, Slbp, Fam219a, Dnai1, Creb3l1, B2m, Arhgdib, Spn, Sesn2, Mon2, Lyrm1, Dcun1d3, Tbc1d13, Ppp1r11, Plcl2, Hmgb1, Cwf19l2, Casp8ap2,
Aqp4, Akr1b1, Taok3, Lekr1, Il4, Arsb, Rnh1, Plekhn1, Picalm, Mmp12, Mgat4b, Sde2, Napepld, H4c11, Cd84, Agmo, Kat6a, Tanc2, Parp11, Dennd5a, Cdk5rap2, 9930111J21Rik2, Lysmd3, Cimap2, Itm2c,
Hk3, Bach1, Ly6c2, Qtman, Stx4a, Slc18a1, Mocs1, Cela1, Atp6v1b2, Snx30, Mical1, 9430038I01Rik, Stambpl1, Sppl2a, Orc4, Mbd5, Kansl2, Add3, Papolg, Lyz1, Klhl12, Ccl17, 2310011J03Rik, Slc38a2, Ercc1,
Clcn4, Preb, Dclre1b, Coa3, Ap4b1, Tnf, Rab1a, Dysf, Ca13, Btaf1, Ap3s2, Wee1, Polr2m, Cyp20a1, Cst3, Slc31a2, Usp34, Rpl21, Opa3, Ndfip1, Mpp4, Mia2, Ifi207, Havcr2, Lgals3,
Coa4, 9430069I07Rik, Gask1b, Elovl5, Srp19, Rdh1, Rarg, Ifi214, Fbxo3, Ascc3, 4931422A03Rik, Slc41a1, Ndufb6, Mterf1b, Aebp2, Mrpl42, Mospd2, Fancb, Evi2b, Ccr5, Anxa7, Zfp119b, Ube2v2, Serpinb12, Rc3h1,
Ap1g1, Ubl3, Tlcd1, Spef2, Racgap1, Psmb2, Nek8, Vegfa, Tll2, Sbno2, Nt5dc3, Mmp10, Khdc4, Wasl, Srpk2, Manbal, Rnf216, Ippk, Ing1, Ido1, Bmyc, Syngr2, Ssb, Ncoa7, Gpr33,
Arrb2, Abcg2, 1110004F10Rik, Ubxn6, Ripor2, Lin54, Hdgfl2, Gpr141b, Fnip2, Ap1s3, Zcchc13, Uso1, Tec, Snf8, Rps15a, Pik3ca, H4f16, G3bp2, Ccdc9, Ubxn1, Sec23a, Parp4, Nfkbiz, Hibch, Hc
